Organism: Homo sapiens
Source: MSigDB 2026.2.Hs, GO biological process

Members (31):
- ACP3 (acid phosphatase 3)
- ADA (adenosine deaminase)
- ADK (adenosine kinase)
- ALDH6A1 (aldehyde dehydrogenase 6 family member A1)
- APRT (adenine phosphoribosyltransferase)
- CAD (carbamoyl-phosphate synthetase 2, aspartate transcarbamylase, and dihydroorotase)
- CDA (cytidine deaminase)
- CMPK1 (cytidine/uridine monophosphate kinase 1)
- CPS1 (carbamoyl-phosphate synthase 1)
- CTPS1 (CTP synthase 1)
- CTPS2 (CTP synthase 2)
- DHFR (dihydrofolate reductase)
- DHFRP1 (dihydrofolate reductase pseudogene 1)
- DHODH (dihydroorotate dehydrogenase (quinone))
- DPYD (dihydropyrimidine dehydrogenase)
- DPYS (dihydropyrimidinase)
- GART (phosphoribosylglycinamide formyltransferase, phosphoribosylglycinamide synthetase, phosphoribosylaminoimidazole synthetase)
- GDA (guanine deaminase)
- GMPS (guanosine monophosphate synthase)
- HPRT1 (hypoxanthine phosphoribosyltransferase 1)
- MTOR (mechanistic target of rapamycin kinase)
- PAICS (phosphoribosylaminoimidazole carboxylase and phosphoribosylaminoimidazolesuccinocarboxamide synthase)
- PPAT (phosphoribosyl pyrophosphate amidotransferase)
- PRPS1 (phosphoribosyl pyrophosphate synthetase 1)
- QNG1 (Q-nucleotide N-glycosylase 1)
- SHMT1 (serine hydroxymethyltransferase 1)
- TTR (transthyretin)
- TYMP (thymidine phosphorylase)
- TYMS (thymidylate synthetase)
- UMPS (uridine monophosphate synthetase)
- XDH (xanthine dehydrogenase)

Gene list: GOBP_NUCLEOBASE_METABOLIC_PROCESS
nucleobase metabolic process
Exact source: GO:0009112
